# chaperone mediated protein folding requiring cofactor (GO:0051085)

Organism: Caenorhabditis elegans
Source: WormEnrichr library GO Biological Process 2018
Set type: genes annotated to a Gene Ontology biological process

Genes (9):
dnj-13 F11F1.1 hsp-1 hsp-3 hsp-4 hsp-6 hsp-70 stc-1 Y22D7AL.10
